# 6-Nitroindazole

Organism: Homo sapiens
Source: DSigDB
Evidence: PubChem bioassay activity

Targets (1):
- HCRTR1 (hypocretin receptor 1)
